protein localization to nucleus
Mus musculus, Gene Ontology annotations

A process in which a protein transports or maintains the localization of another protein to the nucleus.

Identifier: GO:0034504
Synonyms: protein localisation to nucleus; protein localization in cell nucleus; protein localization in nucleus
Parent terms: is a protein localization to organelle
Child terms with annotated genes: protein import into nucleus (123); maintenance of protein location in nucleus (27); protein localization to nuclear envelope (15); protein localization to nucleolus (17); protein localization to condensed nuclear chromosome (1); protein localization to nucleoplasm (3)
Aspect: biological process
Evidence codes: IBA biological aspect of ancestor; IDA direct assay; IEA electronic annotation; IMP mutant phenotype; ISO sequence orthology; ISS sequence or structural similarity

Genes annotated directly (31):
- Dnajb6 (DnaJ heat shock protein family (Hsp40) member B6): acts upstream of or within, IMP PMID:18373498
- Dvl1 (dishevelled segment polarity protein 1): involved in, IEA
- Ppp3r1 (protein phosphatase 3, regulatory subunit B, alpha isoform (calcineurin B, type I)): acts upstream of or within, IMP PMID:16998587
- Calr (calreticulin): involved in, IMP PMID:15998798; IEA; ISO
- Tor1b (torsin family 1, member B): involved in, IBA
- Rap1gds1 (RAP1, GTP-GDP dissociation stimulator 1): involved in, ISS; ISO
- Sumo3 (small ubiquitin-like modifier 3): acts upstream of or within, IDA PMID:18644859
- Dcp1b (decapping mRNA 1B): involved in, IDA (has input Traf3ip2) PMID:29563620
- Shh (sonic hedgehog signaling molecule): acts upstream of or within, IDA (occurs in neural stem cell) PMID:19952108
- Abca7 (ATP-binding cassette, sub-family A member 7): involved in, IDA PMID:18429932
- Gckr (glucokinase regulatory protein): acts upstream of or within, IMP PMID:10713097 | involved in, IBA
- Syne2 (spectrin repeat containing, nuclear envelope 2): acts upstream of or within, IMP PMID:18477613
- Xpo1 (exportin 1): acts upstream of or within, IMP PMID:16297385
- Htt (huntingtin): acts upstream of or within, IMP PMID:11092755
- Ipo4 (importin 4): involved in, IEA
- Smo (smoothened, frizzled class receptor): acts upstream of or within, IMP PMID:19952108
- Irs1 (insulin receptor substrate 1): acts upstream of or within, IDA PMID:19952108; IMP PMID:19952108
- Plrg1 (pleiotropic regulator 1): acts upstream of or within, IMP PMID:19307306
- Traf3ip2 (TRAF3 interacting protein 2): involved in, IDA (has input Traf3ip2) PMID:29563620
- Lmna (lamin A): acts upstream of or within, IMP PMID:16339967 | involved in, IMP PMID:21498514
- Mamdc4 (MAM domain containing 4): acts upstream of or within, IMP PMID:38787854
- Gusb (glucuronidase, beta): acts upstream of or within, IMP (has input Tfeb; has input Tfe3) PMID:28872463
- Pml (promyelocytic leukemia): involved in, IEA
- Rpl11 (ribosomal protein L11): involved in, IMP PMID:15195100
- Sox9 (SRY (sex determining region Y)-box 9): acts upstream of or within, IDA PMID:21427722
- Cdkl5 (cyclin dependent kinase like 5): acts upstream of or within, IMP PMID:27466189
- Tor1a (torsin family 1, member A (torsin A)): involved in, IMP PMID:18827015; IBA; IEA; ISO
- Six4 (sine oculis-related homeobox 4): involved in, IDA PMID:10490620
- Nup155 (nucleoporin 155): acts upstream of or within positive effect, IMP (has input Pou5f1) PMID:31481660
- Srsf1 (serine and arginine-rich splicing factor 1): involved in, IDA (has input Traf3ip2) PMID:29563620
- Pygo1 (pygopus 1): acts upstream of or within, IDA PMID:15574752

Genes annotated directly: involved in, IEA; ISO (7):
Col1a1 Mdm2 Msx1 Paf1 Six1 Xpa Zbtb7a

Genes annotated directly: involved in, ISO (6):
Ahr, Cdkn2a, Hdgf, Hhex, Pikfyve, Zbtb16

Genes annotated directly: involved in, ISS; IEA; ISO (6):
- Brat1 (BRCA1-associated ATM activator 1)
- Cnep1r1 (CTD nuclear envelope phosphatase 1 regulatory subunit 1)
- Ctdnep1 (CTD nuclear envelope phosphatase 1)
- Nuak2 (NUAK family, SNF1-like kinase, 2)
- Topors (topoisomerase I binding, arginine/serine-rich)
- Ywhae (tyrosine 3-monooxygenase/tryptophan 5-monooxygenase activation protein, epsilon polypeptide)

Further genes annotated to more specific terms (168):
1700009N14Rik, Abra, Adar, Agap3, Agt, Akirin2, Akt1, Appl1, Appl2, Arl2, Arl2bp, Atf2, Bard1, Bbs4, Bcl3, Bmal1, Cdk5, Cdkn1a, Cfl1, Ciz1, Cry2, Csprs, Cwh43, Ddx5, Ddx56,
Drd1, Dyrk1a, E2f3, Eif4enif1, Elavl1, Fam53a, Fam53b, Fam53c, Fam76b, Fgf9, G2e3, Gpn1, Gpn3, Grk2, Grm5, Hdac3, Heatr1, Heatr3, Hikeshi, Hnrnpu, Hspa8, Il33, Ing1, Insig1, Insig2,
Ints13, Ipo11, Ipo13, Ipo5, Ipo7, Ipo8, Ipo9, Kcnq2, Kcnq3, Kpna1, Kpna2, Kpna3, Kpna4, Kpna6, Kpna7, Kpnb1, Lmnb1, Lmnb2, Lrrk2, Mbtps1, Mbtps2, Med1, Mmp12, Morc3, Nfatc3,
Nfkbia, Noc4l, Nol8, Nop14, Nop53, Nos3, Notch1, Npm1, Nr4a1, Nr5a1, Nup107, Nup133, Nup153, Nup160, Nup188, Nup214, Nup35, Nup50, Nup54, Nup62, Nup62cl, Nup85, Nup88, Nup93, Nup98,
Nutf2, Osbpl8, Park7, Pck1, Pgr, Phb2, Phip, Pik3r1, Pinx1, Plk1, Pola2, Pom121, Pom121l2, Ppp3ca, Prickle1, Pttg1ip, Pttg1ip2, Ran, Ranbp2, Ranbp6, Rangap1, Rasl2-9, Rpain, Rpf2, Rrp7a,
Rrs1, Sec13, Sirt6, Six2, Six3, Skp1, Snupn, Sp100, Spg11, Sprn, Sqstm1, Stat3, Stk3, Stk4, Sumo1, Sun1, Sun2, Supt7l, Syk, Syne1, Taf3, Taf8, Tbk1, Tbrg1, Tert,
Tmco6, Tmem147, Tmem201, Tnpo1, Tnpo2, Tnpo3, Tor1aip1, Tor1aip2, Tpr, Trp53, Tsc2, Txn1, Txnip, Utp14a, Utp14b, Utp25, Wrap53, Wrn
